Organism: Danio rerio
Source: Gene Ontology annotations
Aspect: cellular component
Evidence codes: IBA biological aspect of ancestor; IEA electronic annotation; ISS sequence or structural similarity

Genes annotated directly (2):
- ptchd4 (patched domain containing 4): located in, ISS; IEA
- als2a (alsin Rho guanine nucleotide exchange factor ALS2 a): located in, ISS

Genes annotated directly: located in, IEA (26):
- cpeb4a (cytoplasmic polyadenylation element binding protein 4a)
- ptenb (phosphatase and tensin homolog B)
- kif3b (kinesin family member 3B)
- abhd17aa (abhydrolase domain containing 17A, depalmitoylase a)
- palm1b (paralemmin 1b)
- tenm2a (teneurin transmembrane protein 2a)
- cttnbp2 (cortactin binding protein 2)
- si:dkey-33c9.6 (si:dkey-33c9.6)
- palmda (palmdelphin a)
- nos1 (nitric oxide synthase 1 (neuronal))
- sorcs2 (sortilin-related VPS10 domain containing receptor 2)
- shank3a (SH3 and multiple ankyrin repeat domains 3a)
- farp1 (FERM, ARH/RhoGEF and pleckstrin domain protein 1)
- abr (ABR activator of RhoGEF and GTPase)
- si:dkey-91m11.5 (si:dkey-91m11.5)
- cttn (cortactin)
- abhd17ab (abhydrolase domain containing 17A, depalmitoylase b)
- tenm2b (teneurin transmembrane protein 2b)
- nr1d1 (nuclear receptor subfamily 1, group d, member 1)
- abhd17c (abhydrolase domain containing 17C, depalmitoylase)
- homer1b (homer scaffold protein 1b)
- palm1a (paralemmin 1a)
- ptena (phosphatase and tensin homolog A)
- rph3ab (rabphilin 3A homolog (mouse), b)
- arhgap44b (Rho GTPase activating protein 44b)
- bcr (BCR activator of RhoGEF and GTPase)

Genes annotated directly: is active in, IBA (20):
rhoac, shank2b, sez6a, grik6, apba1b, gria2a, kcnd1, si:ch211-251b21.1, gria3b, apba2a, lzts1, apba1a, kcna4, kcnd3, grid1b, apba2b, grid2, grid1a, lzts3b, lzts3a

Genes annotated directly: is active in, IBA | located in, IEA (4):
arhgap44a, kcnd2, shank3b, srgap2

Further genes annotated to more specific terms (7):
atp6ap2, dagla, gper1, shisa7a, shisa7b, shisa9a, shisa9b

GO term: dendritic spine
A small, membranous protrusion from a dendrite that forms a postsynaptic compartment, typically receiving input from a single presynapse. They function as partially isolated biochemical and an electrical compartments. Spine morphology is variable:they can be thin, stubby, mushroom, or branched, with a continuum of intermediate morphologies. They typically terminate in a bulb shape, linked to the dendritic shaft by a restriction. Spine remodeling is though to be involved in synaptic plasticity.
Identifier: GO:0043197
Synonyms: dendrite spine
Parent terms: is a neuron spine; is a postsynapse; part of dendrite
Child terms with annotated genes: dendritic spine membrane (7); dendritic spine head (1)
